Gene set: negative regulation of hydrolase activity (GO:0051346)
Species: Caenorhabditis elegans
Database: WormEnrichr library GO Biological Process GeneRIF
Set type: genes linked to the term through PubMed papers that mention both

Genes (22):
lst-4 unc-73 gld-2 ced-9 dpy-26 lin-1 dpy-27 let-60 crml-1 mtm-1 wdr-23 sorf-1 gld-1 sorf-2 dpy-28 lipl-4 ccf-1 ced-3 fbf-1 smcl-1 ced-12 ced-5
